# PMC4521181-oncsis201520x8.pdf-67-ZNF80 ZNF80

Organism: Homo sapiens
Source: Enrichr library Rummagene transcription factors
Set type: gene sets mined from supplementary tables of open-access papers
Resource: https://rummagene.com/

Genes (77):
AIFM3, APOBEC1, ASPHD2, ATG7, ATG9A, AXDND1, CCNE2, CDH13, CIAO1, CNTNAP3, CNTNAP3B, CNTNAP3C, EFS, ENDOD1, EPSTI1, FBLN2, FCER2, FIBP, FSIP2, FSTL5, GBP1, GBP2, GBP3, GPI, GSDMC,
HAUS5, HEMGN, HSPB3, IRGQ, ITM2C, KCMF1, KCNA2, KCNC4, LIN52, LUC7L, MAPKAPK2, MED23, MRPL38, MSANTD2, MYF5, NCOA2, NDOR1, NFIL3, NIPA2, NUP93, OLFML3, PAPPA, PCNX3, PEX2, PF4,
PF4V1, PIK3CD, PLAU, PPP1R14D, RAPGEF5, RGS22, RIOX1, RNH1, RPN1, RPS5, SBNO1, SCEL, SLC35D4, SLC4A10, SLC5A3, SLTM, SMPDL3B, STOM, TDP2, TGM5, TTC9, VPS36, WDR49, ZBED4, ZKSCAN1,
ZNF281, ZNF496

Study: PMC4521181
